Organism: Homo sapiens
Source: DSigDB
Evidence: PubChem bioassay activity

Targets (12):
- AHR (aryl hydrocarbon receptor): Potency 0.8413 uM; AhR Potency (uM) 1.67855 uM
- AR (androgen receptor): Potency 11.8832 uM
- CASP3 (caspase 3)
- GAA (alpha glucosidase): Potency 35.4813 uM
- NFE2L2 (NFE2 like bZIP transcription factor 2): Ratio Potency (uM) 18.1231 uM; Potency 23.7083 uM
- NPC1 (NPC intracellular cholesterol transporter 1): Potency 0.3162 uM
- PKM (pyruvate kinase M1/2): Potency 14.1254 uM
- RAB9A (RAB9A, member RAS oncogene family): Potency 0.5012 uM
- SENP6 (SUMO specific peptidase 6)
- SENP7 (SUMO specific peptidase 7)
- SENP8 (SUMO peptidase family member, NEDD8 specific)
- TNFSF10 (TNF superfamily member 10)

Compound: amlexanox
